Phenotype: Hypochromic microcytic anemia
Species: Homo sapiens
Database: Human Phenotype Ontology gene annotations
Description: A type of anemia characterized by an abnormally low concentration of hemoglobin in the erythrocytes and lower than normal size of the erythrocytes.
Identifier: HP:0004840
Synonyms: Hypochromic microcytic anaemia; Hypochromic, microcytic anaemia; Hypochromic, microcytic anemia
Parent terms: is a Hypochromic anemia; is a Microcytic anemia

Genes with this phenotype in their diseases (26):
- C2orf69 (chromosome 2 open reading frame 69): combined oxidative phosphorylation deficiency 53 (OMIM:619423, 4/4)
- HSCB (HscB mitochondrial iron-sulfur cluster cochaperone): anemia, sideroblastic, 5 (OMIM:619523, 1/1)
- CARD10 (caspase recruitment domain family member 10): immunodeficiency 89 and autoimmunity (OMIM:619632, 2/2)
- TAFAZZIN (tafazzin, phospholipid-lysophospholipid transacylase): Barth syndrome (OMIM:302060, 1/1)
- HBB (hemoglobin subunit beta): Beta-thalassemia major (ORPHA:231214, very frequent); Hemoglobin E disease (ORPHA:2133, very frequent); Hereditary persistence of fetal hemoglobin-sickle cell disease syndrome (ORPHA:251380, occasional); 2 more
- HBA2 (hemoglobin subunit alpha 2): alpha thalassemia spectrum (OMIM:604131)
- SLC11A2 (solute carrier family 11 member 2): microcytic anemia with liver iron overload (OMIM:206100)
- SHPK (sedoheptulokinase): Isolated sedoheptulokinase deficiency (ORPHA:440713, frequent)
- LAMA3 (laminin subunit alpha 3): Laryngo-onycho-cutaneous syndrome (ORPHA:2407, occasional)
- GeneID:109580095: beta-thalassemia HBB/LCRB (OMIM:613985)
- TRNT1 (tRNA nucleotidyl transferase 1): congenital sideroblastic anemia-B-cell immunodeficiency-periodic fever-developmental delay syndrome (OMIM:616084, 12/12)
- CP (ceruloplasmin): Aceruloplasminemia (ORPHA:48818, very frequent)
- HBG2 (hemoglobin subunit gamma 2): Hereditary persistence of fetal hemoglobin-sickle cell disease syndrome (ORPHA:251380, occasional)
- HBA1 (hemoglobin subunit alpha 1): alpha thalassemia spectrum (OMIM:604131)
- ALAS2 (5'-aminolevulinate synthase 2): X-linked sideroblastic anemia 1 (OMIM:300751, 1/1)
- KLF1 (KLF transcription factor 1): Hereditary persistence of fetal hemoglobin-sickle cell disease syndrome (ORPHA:251380, occasional)
- DNAJC19 (DnaJ heat shock protein family (Hsp40) member C19): Dilated cardiomyopathy with ataxia (ORPHA:66634, frequent)
- BCL11A (BCL11 transcription factor A): Hereditary persistence of fetal hemoglobin-sickle cell disease syndrome (ORPHA:251380, occasional)
- LPIN2 (lipin 2): Majeed syndrome (ORPHA:77297, very frequent)
- ABCB7 (ATP binding cassette subfamily B member 7): X-linked sideroblastic anemia with ataxia (OMIM:301310, 4/4); X-linked sideroblastic anemia and spinocerebellar ataxia (ORPHA:2802, frequent)
- TMPRSS6 (transmembrane serine protease 6): IRIDA syndrome (ORPHA:209981, very frequent); IRIDA syndrome (OMIM:206200)
- HBG1 (hemoglobin subunit gamma 1): Hereditary persistence of fetal hemoglobin-sickle cell disease syndrome (ORPHA:251380, occasional)
- STEAP3 (STEAP3 metalloreductase): severe congenital hypochromic anemia with ringed sideroblasts (OMIM:615234)
- OSTM1 (osteoclastogenesis associated transmembrane protein 1): autosomal recessive osteopetrosis 5 (OMIM:259720, 1/1)
- ATRX (ATRX chromatin remodeler): alpha-thalassemia/impaired intellectual development syndrome, X-linked (OMIM:301040); alpha-thalassemia myelodysplasia syndrome (OMIM:300448)
- KARS1 (lysyl-tRNA synthetase 1): Early-onset progressive leukoencephalopathy-central nervous system calcification-deafness-visual impairment syndrome (ORPHA:3240, frequent); leukoencephalopathy, progressive, infantile-onset, with or without deafness (OMIM:619147, 1/1)
